Organism: Homo sapiens
Source: Alliance of Genome Resources disease annotations
Evidence codes: IAGP association of genotype and phenotype; IEA electronic annotation

Associated genes (1):
- SORD (sorbitol dehydrogenase): implicated via orthology, IEA based on Sord1 (Dme), Sord2 (Dme) | implicated, IAGP

Disease: autosomal recessive distal hereditary motor neuronopathy 8
An autosomal recessive distal hereditary motor neuronopathy characterized by onset of distal muscle weakness mainly affecting the lower limbs and resulting in difficulty walking and that has material basis in homozygous or compound heterozygous mutation in the SORD gene on chromosome 15q21.
Identifier: DOID:0081427
Synonyms: distal hereditary motor neuropathy, autosomal recessive 8; HMNR8; sorbitol dehydrogenase deficiency; sorbitol dehydrogenase deficiency with peripheral neuropathy; SORDD
Parent terms: is a autosomal recessive distal hereditary motor neuronopathy; is a Inherited Peripheral Neuropathy
